Organism: Mus musculus
Source: Gene Ontology annotations
Aspect: molecular function
Evidence codes: EXP inferred from experiment; IBA biological aspect of ancestor; IEA electronic annotation; ISO sequence orthology

Genes annotated directly (4):
- Nxn (nucleoredoxin): enables, EXP PMID:9119370; IEA
- Txndc17 (thioredoxin domain containing 17): enables, IEA; IBA; ISO
- Txn1 (thioredoxin 1): enables, ISO
- Pgk1 (phosphoglycerate kinase 1): enables, IEA; ISO

Further genes annotated to more specific terms (5):
- Selenot (selenoprotein T)
- Txndc2 (thioredoxin domain containing 2 (spermatozoa))
- Txnrd1
- Txnrd2
- Txnrd3

GO term: protein-disulfide reductase [NAD(P)H] activity
Catalysis of the reaction: protein-dithiol + NAD(P)+ = protein-disulfide + NAD(P)H + H+.
Identifier: GO:0047134
Synonyms: protein disulfide reductase (NAD(P)H) activity; protein-disulfide reductase (NAD(P)) activity
Parent terms: is a protein-disulfide reductase activity; is a oxidoreductase activity, acting on a sulfur group of donors, NAD(P) as acceptor
Child terms with annotated genes: thioredoxin-disulfide reductase (NADPH) activity (6)
